GAD Gene-Disease Associations
Organism: Homo sapiens
Source: Harmonizome
Gene-disease associations curated from genetic association studies

## heart diseases; myocardial infarction; thrombosis
disease cluster belonging to disease group cardiovascular (Genetic Association Database)
Genes: F5

## diabetes, type 2; beta-cell function
disease cluster belonging to disease group metabolic (Genetic Association Database)
Genes: HNF1B, PCBD1

## serum alpha 1-antitrypsin deficiency
disease cluster belonging to disease group other (Genetic Association Database)
Genes: SERPINA1

## colonic neoplasms; obesity; rectal neoplasms
disease cluster belonging to disease group cancer (Genetic Association Database)
Genes: PPARG

## familial hypercholesterolemia.
A familial hyperlipidemia characterized by very high levels of low-density lipoprotein (LDL) and early cardiovascular disease. (Human Disease Ontology, DOID_13810)
Genes: LDLR

## dominant effect on hdl-cholesterol
disease cluster belonging to disease group other (Genetic Association Database)
Genes: LCAT

## hyperhomocysteinemia; thrombophilia; venous thrombosis
disease cluster belonging to disease group metabolic (Genetic Association Database)
Genes: MTHFR

## glioma (high-grade)
disease cluster belonging to disease group cancer (Genetic Association Database)
Genes: RTEL1

## metastatic colorectal cancer
disease cluster belonging to disease group cancer (Genetic Association Database)
Genes: GSTM1, GSTP1

## brain ischemia; intracranial hemorrhages; myocardial infarction; stroke
disease cluster belonging to disease group cardiovascular (Genetic Association Database)
Genes: MMP3, MMP9

## breast neoplasms; mammary neoplasms; neoplasms, prostatic; prostatic neoplasms
disease cluster belonging to disease group cancer (Genetic Association Database)
Genes: CHEK2

## brain neoplasms; glioblastoma; neoplasm recurrence, local
disease cluster belonging to disease group cancer (Genetic Association Database)
Genes: EGFR

## cholesterol, ldl; insulin; metabolism disorders
disease cluster belonging to disease group metabolic (Genetic Association Database)
Genes: ABCG5, ABCG8

## carcinoma; nasopharyngeal neoplasms; neoplasm metastasis
disease cluster belonging to disease group cancer (Genetic Association Database)
Genes: CCL2

## amyloidosis, familial; cerebral hemorrhage; cerebral hemorrhages
disease cluster belonging to disease group unknown (Genetic Association Database)
Genes: APP

## hepatitis c; hiv infections; [x]human immunodeficiency virus disease
disease cluster belonging to disease group infection (Genetic Association Database)
Genes: CCR5, GNB3, IFNL3

## stomach cancer; gastric ulcer; duodenal ulcer
disease cluster belonging to disease group cancer (Genetic Association Database)
Genes: TP53

## hypertension; pre-eclampsia; pregnancy complications, cardiovascular
disease cluster belonging to disease group cardiovascular (Genetic Association Database)
Genes: LEP

## carcinoma, squamous cell; leukoplakia, oral; mouth neoplasms; oral submucous fibrosis; precancerous conditions; squamous cell carcinoma
disease cluster belonging to disease group cancer (Genetic Association Database)
Genes: FAS, FASLG

## ulcerative colitis; cholangitis, sclerosing
disease cluster belonging to disease group immune (Genetic Association Database)
Genes: MMP1

## adenocarcinoma; barrett esophagus; esophageal neoplasms; hemochromatosis
disease cluster belonging to disease group cancer (Genetic Association Database)
Genes: HFE

## apoplexy; stroke; thrombotic microangiopathies; vascular diseases
disease cluster belonging to disease group cardiovascular (Genetic Association Database)
Genes: CRP

## colorectal neoplasms; leukemia, myelogenous, chronic, bcr-abl positive
disease cluster belonging to disease group cancer (Genetic Association Database)
Genes: MDM2

## brill-symmers disease; lymphoma, follicular; lymphoma, non-hodgkin; lymphoma, non-hodgkin's
disease cluster belonging to disease group cancer (Genetic Association Database)
Genes: IL10, IL12A, IL12B, IL4, TNF, VDR

## cardiovascular diseases; diabetes mellitus, type 2; overweight
disease cluster belonging to disease group cardiovascular (Genetic Association Database)
Genes: UCP2, UCP3

## lymphatic metastasis; stomach neoplasms
disease cluster belonging to disease group cancer (Genetic Association Database)
Genes: ACE, BIRC5, MMP9

## atherosclerosis; chronic renal failure; kidney failure, chronic
disease cluster belonging to disease group cardiovascular (Genetic Association Database)
Genes: APOE

## glomerulonephritis, iga; recurrence
disease cluster belonging to disease group immune (Genetic Association Database)
Genes: IL10

## cardiovascular diseases; coronary disease; diabetes mellitus, type 1; diabetic angiopathies
disease cluster belonging to disease group cardiovascular (Genetic Association Database)
Genes: HP

## coronary artery disease; hemochromatosis; myocardial infarction
disease cluster belonging to disease group cardiovascular (Genetic Association Database)
Genes: HFE

